ZNF366 human tf ARCHS4 coexpression
Homo sapiens, Enrichr library ARCHS4 TFs Coexp

Set type: genes whose expression correlates most with the named gene across public RNA-seq samples
Resource: http://amp.pharm.mssm.edu/archs4

Genes (299):
ABC7-42404400C24.1 AC004938.5 AC005176.2 AC005251.3 AC007563.4 AC073333.1 AC097713.5 ACKR2 ACP5 ACTG1P17 ADGRD2 ALOX15 ANKRD30B AP000687.1 AP4M1 APOLD1 ARHGAP31 ARMCX1 ARMCX7P ARPC3P2 ASAP1 ASB18 ATP5MG ATP5MGP3 ATP6V0C
ATP6V0D2 BNIP3P28 C1D C2orf81 C2orf92 C3orf18 CA5A CASP1P2 CATIP CATSPER2 CATSPER2P1 CCDC144CP CCDC27 CCL1 CCL13 CCL17 CCL22 CCL24 CCR1 CCR4 CCR5 CD180 CD1A CD1B CD1C
CD84 CD86 CFAP97D1 CLEC10A CLEC4A CLIC2 CPM CRLF2 CSF1 CSF1R CSF2RA CTB-63M22.1 CTC-454I21.3 CTD-2073O6.1 CTD-2184D3.1 CTD-2521M24.4 CTSB CTSZ DAPK2 DBT DCSTAMP DHRS7B DHX40P1 DNPH1 EBPL
EEF1A1P7 EEF1GP3 EGR2 EMILIN2 EXOG F13A1 FAM74A4 FCGR2B FGD2 FGD5 FHIT FLJ42102 FOXL2NB FPR3 FTH1P16 FTH1P7 FUT1 GCC2 GM2A GPAT3 GSG1 GUSBP3 H3P16 HCAR1 HDIP1
HLA-DMA HLA-DMB HLA-DPA1 HLA-DPB1 HLA-DQA1 HLA-DQA2 HLA-DQB1 HLA-DRA HLA-DRB1 HLA-DRB3 HMGB1P8 HSD17B7P2 IDO2 IGSF6 INGX ITGAM ITGAX ITM2A KB-1396H2.2 KCNA7 KCNJ5 KCNK13 KIAA0930 KRTAP9-6 LETM2
LIMK1 LIPA LIX1L LPO LRMDA LRRC36 LRRC37A7P LYLDT1 MAGEA10 MAN2B1 MANSC1 MAS1 MCOLN1 MED13P1 MEI1 METAP1D MGC2752 MICU2 MINAR2 MMP12 MRC1 MREG MS4A4A MS4A7 MSR1
MTCYBP16 NCKAP1L NEK8 NOTO NR4A3 NRROS OCSTAMP OR4A14P OR7D2 OR7E59P PCDH11Y PDE11A PDE4C PKD1L2 PKD2L2 PLA2G4C PLA2G7 PLIN5 PMCHL1 PPARGC1B PRKN PTPRE RASGRP3 RASSF4 RGS12
RILPL1 RP1-191J18.65 RP11-100N21.1 RP11-106M7.4 RP11-113C12.2 RP11-114H7.1 RP11-157D18.2 RP11-163G10.2 RP11-215A21.2 RP11-231P20.2 RP11-25I15.1 RP11-26H16.1 RP11-296P7.4 RP11-302I18.1 RP11-307A17.2 RP11-30K9.1 RP11-384C12.1 RP11-392P7.1 RP11-3L10.3 RP11-420H19.3 RP11-425L10.1 RP11-436H11.1 RP11-447H19.4 RP11-466F5.9 RP11-4M23.4
RP11-544A12.5 RP11-546B8.1 RP11-563H6.1 RP11-583F2.1 RP11-62E14.2 RP11-692N5.2 RP11-73B8.1 RP11-771F20.1 RP11-7D5.2 RP11-809N15.3 RP11-812I20.2 RP13-198D9.4 RP13-977J11.5 RP3-340B19.2 RP3-393E18.1 RP4-575N6.2 RP5-1198O20.5 RPL10P15 RPL13P RPL15P18 RPL21P127 RPL21P131 RPL21P18 RPL21P4 RPL21P8
RPL23AP43 RPL32P33 RPL37AP8 RPL5P32 RPL5P8 RPL7P15 RPL7P19 RPL7P27 RPL7P47 RPL7P6 RPL9P18 RPL9P2 RPS15P5 RPS26P21 RPS27P29 RPS3AP49 RPS3P6 RPS4XP13 RPS4XP9 RSKR RSRC1 RSU1P2 SAMHD1 SCARF1 SCIMP
SCN11A SEC14L3 SENP5 SGK3 SIRPA SLAMF8 SLC15A3 SLC19A3 SLC25A16 SLC26A11 SLC26A8 SLC27A3 SLC36A3 SLC37A2 SLCO2B1 SP140L SPDYE16 SRARP SRPK3 SUCNR1 SUGT1P2 SULT1C4 TCF23 TERB1 TFEC
TLCD2 TM4SF19 TMEM213 TMEM273 TPRKBP1 TRBV13 TREM2 TRIM73 TRPV2 TSHZ1 TXNP1 UAP1L1 VASH1 WDFY4 ZDHHC24 ZNF383 ZNF384 ZNF557 ZNF71 ZNF716 ZNF774 ZNF829 ZNF836 ZNF969P
